pancreas_Nakahira07_43genes
Homo sapiens, GeneSigDB

Table II. Genes up- and Downregulated by More than 2-Fold in MiaPaCa2-RG with MiaPaCa2 as a Reference

Tissue: Pancreas
Study organism: Human
Platform: Custom Oligo Array
Source paper: PMID 17131328, TableII1

Genes (32):
RRM1, SUGT1, PPP1R2, BLK, HM13, IMPDH1, AP2M1, ST7, NUF2, TCEA1, IMPDH2, EYS, TALDO1, CTAG2, ANKRD60, GCSH, DMAC2L, GARIN2, TRIM3, TRAF3, ALDH7A1, HAVCR1, ADCY6, UGT2B4, PCLAF,
DBF4, FUBP3, FAM120A, PSPH, EIF2AK1, KCND3, C2orf42
